Organism: Homo sapiens
Source: miEAA, miRWalk GO mature

microRNAs (31):
- hsa-miR-93-5p
- hsa-miR-320a-3p
- hsa-miR-1-3p
- hsa-miR-484
- hsa-miR-145-5p
- hsa-miR-197-3p
- hsa-miR-16-5p
- hsa-miR-877-3p
- hsa-let-7b-5p
- hsa-miR-106b-3p
- hsa-miR-26a-5p
- hsa-miR-103a-3p
- hsa-miR-9-5p
- hsa-miR-30b-5p
- hsa-miR-31-5p
- hsa-miR-124-3p
- hsa-miR-149-5p
- hsa-miR-23a-3p
- hsa-miR-32-5p
- hsa-miR-193b-3p
- hsa-miR-378a-5p
- hsa-miR-505-3p
- hsa-miR-155-5p
- hsa-miR-324-3p
- hsa-miR-92a-3p
- hsa-miR-335-5p
- hsa-miR-331-3p
- hsa-let-7e-5p
- hsa-miR-1296-5p
- hsa-miR-92b-3p
- hsa-miR-615-3p

microRNA set: GO0000146 microfilament motor activity
